GO term: lipoyl(octanoyl) transferase activity
Species: Nakaseomyces glabratus CBS 138
Database: Gene Ontology annotations
Description: Catalysis of the reaction: L-lysyl-[protein] + octanoyl-[ACP] = H+ + holo-[ACP] + N6-octanoyl-L-lysyl-[protein].
Identifier: GO:0033819
Synonyms: lipoate/octanoate transferase activity; lipoyl (octanoyl)-acyl carrier protein:protein transferase activity; lipoyl (octanoyl)-acyl-carrier-protein-protein N-lipoyltransferase activity; octanoyl-acyl carrier protein-protein N-octanoyltransferase activity; octanoyl-acyl-carrier-protein-protein N-octanoyltransferase activity; octanoyl-acyl-carrier-protein:protein N-octanoyltransferase activity
Parent terms: is a acyltransferase activity, transferring groups other than amino-acyl groups; is a catalytic activity, acting on a protein
Aspect: molecular function
Evidence codes: IEA electronic annotation

Genes annotated directly (1):
- CAGL0G08404g: enables, IEA
